Relations of Homo sapiens RPS14 in MSigDB transcription factor motif sets, through Pathway Commons

RPS14 has its expression controlled by ELK1; ESRRA; SMAD1; SP1.